Structure: cerebellum intraventricular portion
Species: Mus musculus
Database: Alliance of Genome Resources curated wild-type expression
Identifier: EMAPA:18555
Parent terms: part of cerebellum
Child terms with annotated genes: cerebellum intraventricular portion mantle layer (11); cerebellum intraventricular portion marginal layer (1); cerebellum intraventricular portion ventricular layer (8)
Aspect: anatomical structure

Genes expressed here (4):
- Atp1b1 (ATPase, Na+/K+ transporting, beta 1 polypeptide): (TS23, RNA in situ) PMID:21267068
- Casp6 (caspase 6): (TS23, RNA in situ) PMID:21267068
- Lypd1 (Ly6/Plaur domain containing 1): (TS23, RNA in situ) PMID:21267068
- Scg3 (secretogranin III): (TS23, RNA in situ) PMID:21267068

Further genes annotated to more specific terms (16):
- Kif21a (kinesin family member 21A)
- St6galnac5 (ST6 (alpha-N-acetyl-neuraminyl-2,3-beta-galactosyl-1,3)-N-acetylgalactosaminide alpha-2,6-sialyltransferase 5)
- Plekha5 (pleckstrin homology domain containing A5)
- Mrps18c (mitochondrial ribosomal protein S18C)
- Fabp7 (fatty acid binding protein 7, brain)
- Inka2 (inka box actin regulator 2)
- Osbpl3 (oxysterol binding protein-like 3)
- Mybl2 (Myb proto-oncogene like 2)
- Slc16a14 (solute carrier family 16 (monocarboxylic acid transporters), member 14)
- Qki (quaking, KH domain containing RNA binding)
- Cntn2 (contactin 2)
- Casp8ap2 (caspase 8 associated protein 2)
- Grin1 (glutamate receptor, ionotropic, NMDA1 (zeta 1))
- Grin2d (glutamate receptor, ionotropic, NMDA2D (epsilon 4))
- Grin2b (glutamate receptor, ionotropic, NMDA2B (epsilon 2))
- Zfp36l1 (zinc finger protein 36, C3H type-like 1)
